Organism: Homo sapiens
Source: ChEA3 tissue library, adipose
Content: genes co-expressed with the factor in samples of this tissue

Co-expressed genes (300):
AFAP1, SHMT2, CCR10, GANAB, PDIA4, ZNF560, HYOU1, SYNGR3, TNFRSF11B, TARS1, AHRR, OSMR, TMEM132A, FOXE1, TOX2, SPOCK1, C9orf50, DEPDC7, ITM2C, FOXD1, TBL2, LRRC8D, PAX3, PSAT1, KRT86,
RPSAP46, FBXL21P, AGRN, CCDC140, GPR156, SEL1L3, ABCC4, SARS1, PYCR1, P4HB, CNTNAP1, C17orf100, HOXC8, YARS1, ZBTB12, FRMPD4, APBA2, ADM2, TWNK, ASNS, RELL2, LOXL2, PRNP, SLC27A6, GAPDH,
IKBKE, VAX2, CDH13, DZIP1, TXNDC5, CBS, MRGBP, GJD3, POPDC3, AARS1, CBX8, RPN2, SERPINH1, WNK4, PDLIM4, MDK, EIF2S2, GSDME, ACOT7, LY6E, HSPA13, NRSN2, IARS1, F2R, PLEKHN1,
SPINDOC, SARDH, MCTS2, ZFP69B, HSPA9, TPI1, PLOD1, ESPNL, IRAK1, P4HA1, ETV4, FTCD, SLC7A11, NLGN4Y, RHPN2, TES, RAI14, AC008268.2, IGF2BP1, THAP10, MBOAT7, KDM4D, FBLIM1, FZD9, HSPA5,
CT62, ELK1, RGS7, CTH, LRRC42, KCNS1, DPY19L1, P4HA2, TAF7L, PDIA6, FAM3C2P, PTK7, HOXC5, GPSM1, SHROOM3, HK1, BBC3, CANT1, FAM86JP, IL12A, ASNSP1, GRIK2, DBH, GARS1, TSSK5P,
MSL3B, MTHFD2, CTPS1, LRRC59, KCTD5, CHST10, UBE2T, SESN2, PIGW, TLCD3A, REXO2, PLOD3, ALPK2, FAF2, MEIOB, NAT14, NTF3, HEATR6, RUVBL1, PTTG1IP, CCIN, PKM, STT3A, TNFRSF10B, NIP7,
GUSBP5, PTTG1, CACNG6, RMI2, PRPH2, MICAL2, TRPC4, EPOP, RCC2, RPP40, PNMA2, TEKTIP1, CALU, POLR3D, EMC1, KRT81, THG1L, B3GNT9, ITGA2, MIF, KPNA2, FAM53A, WDR54, ENO1, RNF212,
CNP, POLH, SUGCT, C1QL1, ASF1B, SLC7A1, KCNK2, MARS1, MARCHF4, PRKCA, ADGRF3, RP11-463D19.2, TOMM34, PVR, DUX4L50, NIPSNAP1, GDF1, HHIPL1, CDCA4, NUFIP1, HARBI1, C8orf88, RBBP8, SMIM13, ABCF2,
TOB2P1, CTB-60B18.22, POGLUT2, SPAG4, NANP, PPP1R3C, DDX31, MICB, PPM1E, EVC, DIAPH3, DDOST, CKAP4, TEDC2, FBLL1, ENTR1, TRPA1, CERS1, SEC61A1, TNFSF4, SOX12, MFAP2, XPOT, MCIDAS, ADAMTS12,
ASIC1, CCT5, EN1, NR1H4, CCDC74A, CPLANE2, RAB34, SLC1A1, SCRN1, NEK6, JPT1, MOCOS, TMEM217, TMEM240, SSTR1, ALG2, GAREM2, CD44, FAM167A, ZNF408, GAPDHP14, UBA52P6, STIP1, DNAAF5, DBIL5P,
CLIP2, ARSB, UBE2Z, WASF1, EEF1A2, PCDHGA7, VEGFC, ARSJ, FANCB, HPDL, PINX1, KCNQ5, VAV2, DRAM1, EFNA4, ERCC2, MELK, AC022210.2, XPO5, TP53, WDR5, RPS19, CBX4, CCNE1, DDAH1,
CACNG7, COL6A1, KCTD17, CDC42EP5, SLC35B2, WDR46, NGF, BRSK1, MAGEA2, PSPH, RBCK1, SPATA31H1, HS6ST3, TMEM171, C12orf75, RPL29P19, FTH1P3, TOR1A, NUDT11, TFAP2A, STC2, MAP6D1, NKX2-4, LHX1, LRP12

Transcription factor: HOXB9 (homeobox B9)
